rno-miR-369-3p
Rattus norvegicus, miRDB v6.0

Method: targets predicted by MirTarget, scored from 50 to 100; a score above 80 is most likely real

Predicted targets, score 80 to 90 (65):
- Adgrl2 (adhesion G protein-coupled receptor L2)
- Bmper (BMP-binding endothelial regulator)
- C8h11orf87 (similar to human chromosome 11 open reading frame 87)
- Capza1 (capping actin protein of muscle Z-line subunit alpha 1)
- Cfl2 (cofilin 2)
- Cish (cytokine inducible SH2-containing protein)
- Csgalnact2 (chondroitin sulfate N-acetylgalactosaminyltransferase 2)
- Daam1 (dishevelled associated activator of morphogenesis 1)
- Dennd5a (DENN domain containing 5A)
- Dleu7 (deleted in lymphocytic leukemia, 7)
- Dlg3 (discs large MAGUK scaffold protein 3)
- Dnajc6 (DnaJ heat shock protein family (Hsp40) member C6)
- Eef1akmt2 (EEF1A lysine methyltransferase 2)
- Gldn (gliomedin)
- Gnb2 (G protein subunit beta 2)
- Golga1 (golgin A1)
- Golt1b (golgi transport 1B)
- Gpr149 (G protein-coupled receptor 149)
- Gtpbp1 (GTP binding protein 1)
- Hao1 (hydroxyacid oxidase 1)
- Inhbb (inhibin subunit beta B)
- Kat6a (lysine acetyltransferase 6A)
- Khdrbs2 (KH RNA binding domain containing, signal transduction associated 2)
- Lpar1 (lysophosphatidic acid receptor 1)
- Maip1 (matrix AAA peptidase interacting protein 1)
- Mbnl2 (muscleblind-like splicing regulator 2)
- Mgat4a (alpha-1,3-mannosyl-glycoprotein 4-beta-N-acetylglucosaminyltransferase A)
- Mob4 (MOB family member 4, phocein)
- Nadk2 (NAD kinase 2, mitochondrial)
- Ncam2 (neural cell adhesion molecule 2)
- Nkx2-2 (NK2 homeobox 2)
- Notum (NOTUM, palmitoleoyl-protein carboxylesterase)
- Nox1 (NADPH oxidase 1)
- Nudt21 (nudix hydrolase 21)
- Phf14 (PHD finger protein 14)
- Plppr4 (phospholipid phosphatase related 4)
- Pnisr (PNN interacting serine and arginine rich protein)
- Ppat (phosphoribosyl pyrophosphate amidotransferase)
- Ppp1r2 (protein phosphatase 1, regulatory (inhibitor) subunit 2)
- Ptpn12 (protein tyrosine phosphatase, non-receptor type 12)
- Rc3h2 (ring finger and CCCH-type domains 2)
- Rer1 (retention in endoplasmic reticulum sorting receptor 1)
- Rnf14 (ring finger protein 14)
- Sema5a (semaphorin 5A)
- Sez6 (seizure related 6 homolog)
- Sf3a1 (splicing factor 3A subunit 1)
- Slc37a1 (solute carrier family 37 member 1)
- Smc5 (structural maintenance of chromosomes 5)
- Smim15 (small integral membrane protein 15)
- Spag7 (sperm associated antigen 7)
- Sppl2a (signal peptide peptidase-like 2A)
- Taf3 (TATA-box binding protein associated factor 3)
- Tbc1d9 (TBC1 domain family member 9)
- Tut4 (terminal uridylyl transferase 4)
- Ube2h (ubiquitin-conjugating enzyme E2H)
- Ube3a (ubiquitin protein ligase E3A)
- Ugt8 (UDP glycosyltransferase 8)
- Wdr20 (WD repeat domain 20)
- Wsb1 (WD repeat and SOCS box-containing 1)
- Zeb1 (zinc finger E-box binding homeobox 1)
- Zfhx4 (zinc finger homeobox 4)
- Zfp330 (zinc finger protein 330)
- Zfp423 (zinc finger protein 423)
- Zfp867 (zinc finger protein 867)
- Zhx1 (zinc fingers and homeoboxes 1)

Predicted targets, score 90 to 100 (49):
Csn2, Nop58, Fam135a, Tbx4, Ppp6r1, Adam10, Npy1r, Cebpa, Crispld1, Zdhhc9, C1h11orf58, Ccne2, Cdyl2, Cebpb, Tle4, Nup107, Rfk, Trappc8, Rimoc1, Smc2, Pnrc1, Fnip1, Bicd2, Agk, Trim10,
Abra, Ythdf1, Tmem47, Esm1, Prdm1, Rab10, Zfr, Fezf1, Prdm11, Ltbp1, Gramd1a, Dr1, Oat, Spag9, Klf3, Relch, Hes1, Tra2b, Homer1, Kif20a, Clec12b, Ldha, Tagap, Tead3

Transcript models since retired from RefSeq, score 80 or more (2):
- NM_001107035
- NM_001108189
